Cell type: Endothelial cells, Brain
Species: Pan paniscus
Database: singleCellBase
Subtypes: Vascular endothelial cells
Papers: Single-cell-resolution transcriptome map of Human, chimpanzee, bonobo, and macaque brains
Tissue: Brain

Markers, PMID 32424074 (1):
A2M
